Organism: Caenorhabditis elegans
Source: WormEnrichr library GO Biological Process GeneRIF
Set type: genes linked to the term through PubMed papers that mention both

Genes (21):
- itsn-1 (Intersectin-1;SH3 domain-containing protein)
- unc-18 (Acetylcholine regulator unc-18)
- unc-43 (Calcium/calmodulin-dependent protein kinase II association-domain domain-containing protein;Calcium/calmodulin-dependent protein kinase type II)
- dab-1 (PID domain-containing protein)
- mbl-1 (Muscleblind-like protein)
- agr-1 (Agrin)
- unc-63 (Acetylcholine receptor subunit alpha-type unc-63)
- nrx-1 (Neurexin-3-beta)
- unc-2 (Voltage-dependent calcium channel type A subunit alpha-1)
- nlg-1 (Carboxylesterase type B domain-containing protein;Neuroligin-1)
- fsn-1 (F-box/SPRY domain-containing protein 1)
- rho-1 (Ras-like GTP-binding protein rhoA)
- casy-1 (Calsyntenin C-terminal domain-containing protein;Secreted calsyntenin-1)
- hbl-1 (C2H2-type domain-containing protein;Hunchback-like protein)
- unc-40 (Netrin receptor unc-40)
- wsp-1 (CRIB domain-containing protein)
- unc-36 (Voltage-dependent calcium channel unc-36)
- unc-9 (Innexin;Innexin unc-9)
- gon-1 (A disintegrin and metalloproteinase with thrombospondin motifs gon-1;Peptidase M12B domain-containing protein)
- chc-1 (putative clathrin heavy chain 1)
- unc-7 (Innexin;Innexin unc-7)

Set: neuromuscular junction development (GO:0007528)
